IVD
Homo sapiens, miEAA, NPInter mature

microRNAs (11):
hsa-miR-26b-3p hsa-miR-4735-5p hsa-miR-19b-2-5p hsa-miR-19b-1-5p hsa-miR-19a-3p hsa-miR-28-3p hsa-miR-503-3p hsa-miR-1297 hsa-miR-26a-2-3p hsa-miR-1976 hsa-miR-670-5p
